Organism: Homo sapiens
Source: miEAA, miRPathDB GO Biological process mature

microRNAs (5):
- hsa-miR-107
- hsa-miR-182-5p
- hsa-miR-203a-3p
- hsa-miR-324-5p
- hsa-miR-33a-5p

microRNA set: glucocorticoid receptor signaling pathway
